# childhood apraxia of speech

Organism: Homo sapiens
Source: GenCC gene-disease validity submissions

Genes (1):
- FOXP2 (forkhead box P2): strong (autosomal dominant, Labcorp Genetics (formerly Invitae)) PMID:15877281 PMID:15983371; supportive (autosomal dominant, Orphanet) PMID:11586359 PMID:15877281; strong (autosomal dominant, G2P) PMID:2332125 PMID:15877281; strong (autosomal dominant, PanelApp Australia) PMID:15877281 PMID:15983371

Identifier: MONDO:0011184
